GO term: endocytic vesicle membrane
Species: Dictyostelium discoideum
Database: Gene Ontology annotations
Description: The lipid bilayer surrounding an endocytic vesicle.
Identifier: GO:0030666
Parent terms: is a cytoplasmic vesicle membrane; is a bounding membrane of organelle; part of endocytic vesicle
Child terms with annotated genes: clathrin-coated endocytic vesicle membrane (7); phagocytic vesicle membrane (39)
Aspect: cellular component
Evidence codes: IDA direct assay

Genes annotated directly (4):
- p80 (endosomal membrane protein): located in, IDA PMID:11865029
- vamp7A (longin domain-containing protein): located in, IDA PMID:18634783
- phg2 (ARK family protein kinase): located in, IDA PMID:16325504
- syn7A (syntaxin 7): located in, IDA PMID:18634783

Further genes annotated to more specific terms (45):
- DDB_G0270284 (DOMON domain-containing protein)
- amtB (ammonium transporter)
- DDB_G0289833 (Phox domain-containing protein)
- DDB_G0292878 (hypothetical protein)
- arcD (actin related protein 2/3 complex, 20 kDa subunit)
- DDB_G0279183 (P-type ATPase)
- nramp1 (natural resistance-associated macrophage protein)
- amtC (ammonium transporter)
- amtA (ammonium transporter)
- ap1b1 (adaptor-related protein complex 1, beta 1 subunit)
- ap2a1-1 (adaptor-related protein complex 2, alpha subunit)
- myoB (class I myosin)
- rab7A (Rab GTPase)
- DDB_G0287325 (hypothetical protein)
- rpkA (G-protein-coupled receptor family protein)
- DDB_G0267948 (hypothetical protein)
- DDB_G0276221 (hypothetical protein)
- dhcA (cytoplasmic dynein heavy chain)
- arcB (actin related protein 2/3 complex, 34 kDa subunit)
- cpnA (copine A)
- Dd5P4 (RhoGAP domain-containing protein)
- DDB_G0288569 (hypothetical protein)
- cybA (flavocytochrome b small subunit)
- vatM (vacuolar ATPase transmembrane subunit)
- gxcDD (Arf GTPase activating protein)
- pip5k3 (1-phosphatidylinositol-3-phosphate 5-kinase)
- racG (Rho GTPase)
- arpC (actin related protein 3)
- arcC (actin related protein 2/3 complex, 21 kDa subunit)
- drkC (DRK subfamily protein kinase)
- DDB_G0283271 (DOMON related domain-containing protein)
- vatB (vacuolar H+ ATPase B subunit)
- cap (cyclase associated protein)
- arpB (actin related protein 2)
- ap2s1 (adaptor-related protein complex 2, sigma 1 subunit)
- epnA (hypothetical protein)
- DDB_G0283355 (hypothetical protein)
- dicA (cytoplasmic dynein intermediate chain)
- wasA (Wiscott-Aldrich syndrome protein)
- apm2 (clathrin-adaptor medium chain AP-2)
- ap2a1-2 (adaptor-related protein complex 2, alpha subunit)
- ykt6 (longin domain-containing protein)
- arcE (actin related protein 2/3 complex, 16 kDa subunit)
- arcA (actin related protein 2/3 complex, 41 kDa subunit)
- vamp7B (longin domain-containing protein)
